Organism: Mus musculus
Source: TFLink, small-scale evidence

Targets (4):
- Cdk1 (cyclin dependent kinase 1): inferred by curator [TRRUST]; PMID 24392139, 29087512
- Cdkn2a (cyclin dependent kinase inhibitor 2A): inferred by curator [TRRUST]; PMID 24392139, 29087512
- Myc (Myc proto-oncogene, bHLH transcription factor): inferred by curator [TRRUST]; PMID 29087512, 11470523
- Dlx2 (distal-less homeobox 2): inferred by curator [TRRUST]; PMID 16707790, 29087512

Transcription factor: Ndn (necdin, MAGE family member)
